Organism: Homo sapiens
Source: Probes & Drugs

Targets (12):
- CCDC6 (coiled-coil domain containing 6): cellular pActivity 8.38
- FGFR2 (fibroblast growth factor receptor 2): inhibitor
- FGFR1 (fibroblast growth factor receptor 1): inhibitor
- RET (ret proto-oncogene): inhibitor; biochemical pActivity 9.4; cellular pActivity 7.77; drug target
- NTRK1 (neurotrophic receptor tyrosine kinase 1): inhibitor
- JAK1 (Janus kinase 1): inhibitor
- KDR (kinase insert domain receptor): inhibitor; biochemical pActivity 7.46
- DDR1 (discoidin domain receptor tyrosine kinase 1): inhibitor
- FLT3 (fms related receptor tyrosine kinase 3): inhibitor; biochemical pActivity 8.19
- PDGFRB (platelet derived growth factor receptor beta): inhibitor
- JAK2 (Janus kinase 2): inhibitor; biochemical pActivity 8.7
- NTRK3 (neurotrophic receptor tyrosine kinase 3): inhibitor

Compound: Pralsetinib
